Gene list: Familial Mediterranean Fever
Species: Homo sapiens
Database: Enrichr library DisGeNET
Set type: genes associated with a disease
Resource: https://www.disgenet.org

Genes (55):
AICDA MICA ELF4 FCGR1A KIDINS220 HBA1 SAA1 GJB2 COL9A1 TLR4 XIAP CASP1 MVK HBA2 TRIM5 IL1B COL9A3 IL4 COL9A2 SAA@ RNPC3 PYCARD PSTPIP1 NOD2 MIR204
CAMP THBD STS S100B IL1A IL1RN AHSG ABCB1 ABCC6 TNF FASLG SCN8A MEFV SAA2 TRIM21 CRP ACE GLA PRNP S100A1 LMX1B S100A12 DDIT4 F5 TRIM38
COMP TNFRSF1A JAK2 TLR2 NLRP3
